Set: mir33a
Species: Homo sapiens
Database: Harmonizome dataset GeneRIF Biological Term Annotations
Description: microRNA 33a. microRNAs (miRNAs) are short (20-24 nt) non-coding RNAs that are involved in post-transcriptional regulation of gene expression in multicellular organisms by affecting both the stability and translation of mRNAs. miRNAs are transcribed by RNA polymerase II as part of capped and polyadenylated primary transcripts (pri-miRNAs) that can be either protein-coding or non-coding. The primary transcript is cleaved by the Drosha ribonuclease III enzyme to produce an approximately 70-nt stem-loop precursor miRNA (pre-miRNA), which is further cleaved by the cytoplasmic Dicer ribonuclease to generate the mature miRNA and antisense miRNA star (miRNA*) products. The mature miRNA is incorporated into a RNA-induced silencing complex (RISC), which recognizes target mRNAs through imperfect base pairing with the miRNA and most commonly results in translational inhibition or destabilization of the target mRNA. The RefSeq represents the predicted microRNA stem-loop. [provided by RefSeq, Sep 2009] (NCBI Entrez Gene Database, 407039)
Set type: biological term
Association: gene-biological term associations from literature-supported statements describing functions of genes
Measurement: association by literature curation

Genes (8):
- ABCA1 (ATP binding cassette subfamily A member 1)
- AKT1 (AKT serine/threonine kinase 1)
- MIR193A (microRNA 193a)
- MIR33A (microRNA 33a)
- MIR33B (microRNA 33b)
- PIM1 (Pim-1 proto-oncogene, serine/threonine kinase)
- PTHLH (parathyroid hormone like hormone)
- TWIST1 (twist family bHLH transcription factor 1)
